Organism: Homo sapiens
Source: Gene Ontology annotations
Aspect: biological process
Evidence codes: IBA biological aspect of ancestor; IEA electronic annotation; IMP mutant phenotype

Genes annotated directly (3):
- KLHDC8B (kelch domain containing 8B): involved in, IMP PMID:20107318; IMP PMID:22988245; IMP PMID:23713010; IBA
- USP16 (ubiquitin specific peptidase 16): involved in, IEA
- CCDC86 (coiled-coil domain containing 86): involved in, IMP PMID:36695333

Further genes annotated to more specific terms (160):
AAAS, ABRAXAS1, ABRAXAS2, AKAP8, AKAP8L, ANKLE2, ANKRD53, ARHGEF10, AURKA, AURKB, AURKC, BANF1, BCCIP, BECN1, BIRC5, BOD1, BROX, CCDC61, CCDC66, CCNB1, CDC23, CDCA8, CDT1, CENPA, CENPC,
CENPE, CENPI, CEP192, CHAMP1, CHEK2, CHMP1A, CHMP1B, CHMP2A, CHMP2B, CHMP3, CHMP4A, CHMP4B, CHMP4BP1, CHMP4C, CHMP5, CHMP6, CHMP7, CLASP1, CLASP2, CTDP1, CUL3, DCTN2, DIS3L2, DLGAP5, EML3,
EML4, EPS8, ESPL1, FLNA, GOLGA2, H3-3A, H3-5, H3-7, H3Y1, H3Y2, INCENP, INO80, KANSL1, KANSL3, KATNB1, KIF11, KIF14, KIF15, KIF18A, KIF18B, KIF22, KIF23, KIF25, KIF2A, KIF2C,
KIF3B, KIF4A, KIF4B, KIFC1, KLHL22, KMT5A, KNL1, KNSTRN, KNTC1, KPNB1, LSM14A, MAD1L1, MAP10, MAP9, MAPRE1, MIS12, MISP, MZT1, NCAPD2, NCAPD3, NCAPG, NCAPG2, NCAPH, NCAPH2, NDC80,
NDE1, NDEL1, NIPBL, NSL1, NUDC, NUF2, NUP62, NUSAP1, PHF13, PIBF1, PINX1, PLK1, PPP1CC, PPP2R2D, PRC1, PRICKLE1, PSRC1, RAB11A, RACGAP1, RAN, RANGRF, RCC1, REEP3, REEP4, RHOA,
RMDN1, RRS1, SEH1L, SIRT2, SKA1, SKA2, SKA3, SMC1A, SMC2, SMC3, SMC4, SPAG5, SPAST, SPDL1, SPICE1, STAG1, STAG2, TENT4A, TEX14, TPX2, TTK, TTN, TUBG1, TUBG2, UBE2C,
UBE2I, UBE2S, UHRF1, VPS4A, VPS4B, WAPL, WRAP73, ZNF207, ZW10, ZWINT

GO term: mitotic nuclear division
A mitotic cell cycle process comprising the steps by which the nucleus of a eukaryotic cell divides; the process involves condensation of chromosomal DNA into a highly compacted form. Canonically, mitosis produces two daughter nuclei whose chromosome complement is identical to that of the mother cell.
Identifier: GO:0140014
Synonyms: mitosis
Parent terms: is a nuclear division; is a mitotic cell cycle process
Child terms with annotated genes: mitotic sister chromatid segregation (143); mitotic centrosome separation (5); exit from mitosis (11); mitotic nuclear membrane organization (10)
